Organism: Mus musculus
Source: Enrichr library Allen Brain Atlas
Set type: genes expressed above or below the brain average in a brain structure
Resource: http://www.brain-map.org/

Up-regulated or higher (301):
Catsper1, Sned1, Ptprz1, Ceacam1, Htr1b, Pla2g2e, Hipk2, Syne1, Gpr55, Elovl2, Slc35c1, C3ORF58, Rps6ka1, Asph, Rprd1b, B3gnt5, St3gal2, Wiz, KIAA2026, Spry3, Zbtb46, Ltbp2, Mybpc1, Kcnn3, Timp4,
Kitl, Gpr37l1, Pde5a, Acsbg1, Trpc3, Selenon, Ablim1, Dnm3, Rab43, Zic4, Git2, Mybpc3, Stk36, Tnc, Dao, Gli1, Lgi4, Rdh11, Wnt3, Treml1, Ppp6r2, S1pr1, Tbx3, Creg1, G6pdx,
Rgl3, Snrk, Hsd11b1, Tacr2, Tspan15, Dusp5, Lims2, Pdcl, Atxn7l1, Slc22a4, Fem1c, Gdf10, Pex13, Prag1, Prss57, Wfdc5, Opn3, Avpr1a, Lhpp, Lhx1, Tut4, Abcd3, Neurod1, Pkp3, Gng13,
Foxk2, Coro2b, Mrpl9, Slc9a3, Hbegf, Cep120, Cxcl14, Hunk, Nobox, Chn2, Rora, Uap1l1, Dusp10, Arhgef37, Pcbp4, Syne2, LOC100507656, Plekhg2, Selenom, ZNF780B, Grm1, Lrig1, Slc20a2, Zkscan14, Polr3k,
Npas3, Paqr6, Itpripl2, Kcnk1, Vim, Ntn1, Nwd1, Pappa2, Svil, Cherp, Chd7, MRGPRX4, Boc, Cbln1, Fam107b, Them4, Casq2, Homer3, Plxdc1, Hk2, Phactr4, CCL3L3, Mpeg1, Dpf3, Col18a1,
Or1l8, Adgrg6, Galnt13, Smad5, Ubn2, Pdp2, Prex2, Pim1, Atp2a3, Appl2, Rcor2, Ptprc, Pkd2l2, Pi16, Cdkn1b, Lrp8, Kcnc1, Mapkbp1, C2ORF54, Ptpn13, Ttll5, Lingo3, Srd5a3, Fnip2, Als2,
Tmem179b, Cdc42ep4, Tmem41a, Pogk, Alpk2, Specc1, Lfng, Gprc5c, Lrch1, Psd2, Aff1, Odf2, Chml, Prkg1, Pcsk6, Celsr1, Dap, Phc2, Dnali1, Lgr4, Slc9a5, Ift140, Frem1, Zfp687, Foxp4,
ZNF799, Grm4, Prpf38b, Ro60, Prdm16, Slc41a3, Cadm3, Erc1, Itga3, Dnajc3, Tmem47, A2m, Gria4, En2, Fam78b, Dytn, Nkain4, Gipc2, Calhm2, Cnksr3, Mcc, Grin2c, Arhgap5, Kcnt1, Mpzl1,
Gm2a, Pcgf2, Arap1, Max, Cxcr1, Grid2, Arhgap31, Pax6, Jup, Fgd3, Ccdc28b, Tjp2, Bcar1, Fam117a, Pals2, Eps8l3, Mmp24, Cep295nl, B3galnt2, Gna13, Gpr180, Rfx4, Tfcp2l1, Rnf19b, Zic1,
Acot2, Cep76, Tmem204, Impdh1, Mmp25, Itgb1bp1, Rusc1, C1ORF21, Inpp5e, Myorg, Ly75, Ppargc1b, Fgf7, Ptprr, Zic2, Smarcd2, Il16, Btg1, Slc35e4, Reln, Pitpnm1, Cyth3, Hdac8, Ptprm, Slc25a18,
Dgkd, Cdh15, Kit, Lcat, Lin28a, Pcdhgc3, Sec31b, Tex261, Efhb, Nexn, Hepacam, Pcdhga2, Astn2, Aph1b, Exph5, Hcn4, Rnh1, Tst, Dipk1c, Nat8b-ps, Fam107a, Hopx, Pepd, Sfxn5, Metrn,
Ebf1, Slc35d1, Cbll1, Cep72, Snrnp200, Icmt, Hif3a, Pigg, Hes3, Ptch1, Cbln3, Gpr63, Mtus1, Slc1a6, Slc4a4, Ints11, Stk17b, Strn3, Aqp4, Dck, Card6, Crtam, KIAA1377, Ppfia1, Pcp2,
CLCA4

Down-regulated or lower (300):
Rufy2, Nle1, Asphd2, Arl5a, Ap2s1, Atp11b, Rpl6, Rimbp2, Tro, Gtf3c5, Slc6a7, Dus1l, Txndc5, Hk1, Cnot10, Mycbp2, Tuba1b, Zfp410, Evi2b, Nars2, Eeig1, Ppia, Anapc4, Trex1, Tsr2,
Tcaf1, Tsc22d1, Riok2, Abhd14b, Jund, Atl1, Tsen34, Rpl35a, Ankrd46, Clta, Matk, N4bp2l1, Cstf2, Gnpat, Rps16, Uchl1, Naca, Rps25, Nsfl1c, Wsb1, Hdac3, Insyn2a, Enah, Cox4i1, Cox7a2l,
Adck1, Kcnt2, Eid3, Nol3, C21ORF59, Pafah1b2, Ripply3, Mtmr6, Fuca2, Cbr1, Plk4, Mns1, Ssh3, Sugp2, Trpc4ap, Dynll1, Kdm4b, Carhsp1, Hectd2, Nipal3, Kars1, Aplp1, Vsnl1, Pfn2, Aurka,
Sumo1, Ap2m1, Btrc, Amfr, Eml2, C15ORF57, Thap4, Fto, Kcnv2, Akap11, Gclc, Bnip3, Agpat4, Rps7, Mmachc, Hook2, Arhgdia, Klhdc8a, Pcsk1n, Homer2, Memo1, Rps28, Rbm6, Lancl2, Epm2aip1,
Hsp90ab1, Camta1, Syngr3, Pfdn2, Rpl8, Lrrc45, Aspdh, Myh4, Actl6b, Atp8b2, Vps37c, Rps19, Rgs4, Thoc3, Drc3, Csnk1e, Add1, Vps28, Dbnl, N4bp2l2, Pak3, Ttc3, Entpd1, Fam171b, Cmas,
Rps21, Arpc1a, Skp1, Bend5, Ylpm1, Tceal6, Nxf1, Imp3, Ssbp4, Mllt11, Dusp26, Coro1c, Pam, Bag2, Ddi2, Begain, Ube2v1, Mc4r, Pdlim7, Wdr47, Ankrd10, F8, Sod1, Gabra3, Atxn7l3b,
Nsun2, Nop56, Myh11, Scarb2, Dpysl2, Tbc1d14, Rrp7a, Arhgdig, C5ORF30, Fbxw2, Csmd3, C10ORF35, Ppp1r12a, Ccdc81, Ddx39a, Necab2, Tubb2a, Sec61a2, Usp11, Phka2, Gga2, Smurf1, Fam98c, Myl6, Tubg2,
Pla2g6, Pllp, Ankrd11, Slc25a12, Dnajc8, Get3, Ftsj3, Psma7, Bcl2l2, Ntpcr, Rpl27a, Arr3, Crtac1, Ccdc136, Brd8, Gng2, Htr2a, Ywhab, Pgrmc1, Exosc7, Pcyox1, Evl, Rpl23, Ak5, Nol6,
Erh, Rabepk, Dnajc13, Robo1, Tfcp2, Erlin1, Rps8, Gnb2, Exosc2, Cyp51, Cacna1h, Vgf, Akt1, Mtif2, Mapk9, Stmn1, Gramd1a, KIAA0895, Mybbp1a, Cd200, Ddhd1, Rpl5, Rab27b, Sgsm1, Lta4h,
Rps6ka4, Cdh8, Pld3, Hnrnpd, Slc25a11, Tfpt, Amotl1, Fbxo45, Nudc, Frat1, Tipin, Dync1li1, Gpc1, Erbb4, Scoc, Chrm3, Wdr1, Chga, Gabrb3, Herc2, Map2k4, Rtn3, G3bp2, Stxbp6, Nol12,
Swi5, Ids, Irx3, Fdft1, Cox7a2, Sart3, Arhgef1, Dhx30, Fabp5, Resp18, Adck5, Arf5, Tmem179, Hsd17b13, Marcksl1, Snapc1, Lmbr1, Mest, Rps24, Gabrb1, Rhob, Terf1, Rps23, Slc1a1, Lime1,
Prickle2, Gmfb, Rps15, Shoc2, Kif1a, Ralyl, Comt, Rexo2, Eif3i, Slc22a17, Tcea2, Cdkn2c, Trappc6b, Ezh1, Ndufb9, Cog2, Ppfia3, Rcc1, Eipr1, Prkar1b, Xpo7, S100pbp, Bscl2, Dnajc21, Syn1

Set: cortex of cerebellar vermis
